Organism: Sus scrofa
Source: Gene Ontology annotations
Aspect: cellular component
Evidence codes: IBA biological aspect of ancestor; IEA electronic annotation

Genes annotated directly (2):
- TEX11 (testis expressed 11): colocalizes with, IEA
- CCNB1IP1 (cyclin B1 interacting protein 1): colocalizes with, IBA; IEA | located in, IEA

Genes annotated directly: is active in, IBA | located in, IEA (5):
- HORMAD2 (HORMA domain containing 2)
- SYCE1
- A0A5G2R093
- HORMAD1 (HORMA domain containing 1)
- SYCP3

Genes annotated directly: located in, IEA (10):
STAG3, REC8, SYCP1, TEX12, MSH4, SYCE1L, PLK1, WAPL, FKBP6, SMC1B

Further genes annotated to more specific terms (13):
- BRCA1 (BRCA1 DNA repair associated)
- MEI4 (meiotic double-stranded break formation protein 4)
- DMC1 (DNA meiotic recombinase 1)
- BRCA2 (BRCA2 DNA repair associated)
- SYCE2
- SYCP2
- KASH5 (KASH domain containing 5)
- BLM (BLM RecQ like helicase)
- SMC3 (structural maintenance of chromosomes 3)
- RPA1 (replication protein A1)
- C1H14orf39 (chromosome 1 C14orf39 homolog)
- SYCE3
- SYCP2L

GO term: synaptonemal complex
A proteinaceous scaffold found between homologous chromosomes during meiosis. It consists of 2 lateral elements and a central element, all running parallel to each other. Transverse filaments connect the lateral elements to the central element.
Identifier: GO:0000795
Parent terms: is a synaptonemal structure
Child terms with annotated genes: lateral element (13); central element (6); transverse filament (2)
